Organism: Candida parapsilosis CDC317
Source: Gene Ontology annotations
Aspect: biological process
Evidence codes: IEA electronic annotation

Genes annotated directly: acts upstream of or within, IEA (4):
MCM2, CDC6, MCM6, POL1

Further genes annotated to more specific terms (9):
- CDC54 (MCM DNA helicase complex subunit)
- PSF1
- CPAR2_100170 (DNA primase subunit)
- POL2 (DNA polymerase epsilon catalytic subunit)
- CPAR2_208640 (DNA-directed DNA polymerase alpha subunit)
- PRI2 (DNA primase subunit)
- CDC7 (serine/threonine protein kinase)
- PSF3
- DPB2 (DNA polymerase epsilon noncatalytic subunit)

GO term: DNA replication initiation
The process in which DNA-dependent DNA replication is started; it begins when specific sequences, known as origins of replication, are recognized and bound by the origin recognition complex, followed by DNA unwinding.
Identifier: GO:0006270
Synonyms: DNA-dependent DNA replication initiation
Parent terms: is a DNA metabolic process; part of DNA-templated DNA replication
Child terms with annotated genes: cell cycle DNA replication initiation (10)
